Gene list: smb
Species: Homo sapiens
Database: Harmonizome dataset GeneRIF Biological Term Annotations
Set type: biological term
Association: gene-biological term associations from literature-supported statements describing functions of genes
Measurement: association by literature curation

Genes (9):
- COIL (coilin)
- COMT (catechol-O-methyltransferase)
- SERPINE1 (serpin family E member 1)
- SLC6A4 (solute carrier family 6 member 4)
- SMN1 (survival of motor neuron 1, telomeric)
- SNRPB (small nuclear ribonucleoprotein polypeptides B and B1)
- SNRPN (small nuclear ribonucleoprotein polypeptide N)
- TPH1 (tryptophan hydroxylase 1)
- VTN (vitronectin)
